Phenotype: dorsal air sac primordium
Species: Drosophila melanogaster
Database: FlyBase phenotype annotations (phenotypic class, or the anatomical structure affected)
Description: Primordium formed by tracheoblasts that bud from the tracheal branch which adheres to the wing disc during the late larval stage. During pupal stages this primordium forms an epithelial sac. Cells at the tip of this primordium show extensive protrusive activity - producing filopodia and lamellopodia - while maintaining epithelial integrity (including adherens junctions with their neighbors).
Identifier: FBbt:00007135
Parent terms: is a cuboidal/columnar epithelium; is a air sac primordium
Child terms with annotated genes: air sac tracheoblast of dorsal air sac primordium (2)

Genes whose perturbation gives this phenotype (59):
- 2L0948: 2L0948<2L0948> (somatic clone) PMID:17603108
- 2L1540: 2L1540<2L1540> (somatic clone) PMID:17603108
- 2L1561: 2L1561<2L1561> (somatic clone) PMID:17603108
- 2L1682: 2L1682<2L1682> (somatic clone) PMID:17603108
- 2L1683: 2L1683<2L1683> (somatic clone) PMID:17603108
- 2L1685: 2L1685<2L1685> (somatic clone) PMID:17603108
- 2L1710: 2L1710<2L1710> (somatic clone) PMID:17603108
- 2L1738: 2L1738<2L1738> (somatic clone) PMID:17603108
- 2L1748: 2L1748<2L1748> (somatic clone) PMID:17603108
- 2L1794: 2L1794<2L1794> (somatic clone) PMID:17603108
- 2L1809: 2L1809<2L1809> (somatic clone) PMID:17603108
- 2L2366: 2L2366<2L2366> (somatic clone) PMID:17603108
- 2L2436: 2L2436<2L2436> (somatic clone) PMID:17603108
- 2L2468: 2L2468<2L2468> (somatic clone) PMID:17603108
- 2L2475: 2L2475<2L1665> (somatic clone) PMID:17603108; 2L2475<2L2475> (somatic clone) PMID:17603108
- 2L2615: 2L2615<2L2615> (somatic clone) PMID:17603108
- 2L2653: 2L2653<2L2653> (somatic clone) PMID:17603108
- 2L2677: 2L2677<2L2677> (somatic clone) PMID:17603108
- 2L2686: 2L2686<2L2686> (somatic clone) PMID:17603108
- 2L2718: 2L2718<2L2718> (somatic clone) PMID:17603108
- 2L2775: 2L2775<2L2775> (somatic clone) PMID:17603108
- 2L2798: 2L2798<2L2798> (somatic clone) PMID:17603108
- 2L2828: 2L2828<2L2828> (somatic clone) PMID:17603108
- 2L2834: 2L2834<2L2834> (somatic clone) PMID:17603108
- 2L2845: 2L2845<2L2845> (somatic clone) PMID:17603108
- 2L2853: 2L2853<2L2853> (somatic clone) PMID:17603108
- 2L2870: 2L2870<2L2870> (somatic clone) PMID:17603108
- 2L2921: 2L2921<2L2921> (somatic clone) PMID:17603108
- 2L2938: 2L2938<2L2938> (somatic clone) PMID:17603108
- 2L2983: 2L2983<2L2983> (somatic clone) PMID:17603108
- 2L2985: 2L2985<2L2985> (somatic clone) PMID:17603108
- 2L3011: 2L3011<2L3011> (somatic clone) PMID:17603108
- 2L3064: 2L3064<2L3064> (somatic clone) PMID:17603108
- 2L3073: 2L3073<2L3073> (somatic clone) PMID:17603108
- 2L3081: 2L3081<2L3081> (somatic clone) PMID:17603108
- 2L3179: 2L3179<2L3179> (somatic clone) PMID:17603108
- 2L3186: 2L3186<2L3186> (somatic clone) PMID:17603108
- 2L3189: 2L3189<2L3189> (somatic clone) PMID:17603108
- 2L3194: 2L3194<2L3194> (somatic clone) PMID:17603108
- 2L3267: 2L3267<2L3267> (somatic clone) PMID:17603108
- 2L3298: 2L3298<2L3298> (somatic clone) PMID:17603108
- 2L3328: 2L3328<2L3328> (somatic clone) PMID:17603108
- 2L883: 2L883<2L883> (somatic clone) PMID:17603108
- bnl (branchless): bnl<hs.PS> (third instar larval stage, heat sensitive) PMID:19751719
- btl (breathless): btl<H82Δ3> PMID:17603108; btl<LG18> (somatic clone) PMID:16326394; btl<H82Δ3> (somatic clone) PMID:16326394
- cnk (connector enhancer of ksr): cnk<k16314> (somatic clone) PMID:16326394
- drk (downstream of receptor kinase): drk<ΔP24> (somatic clone) PMID:16326394
- Egfr (Epidermal growth factor receptor): Egfr<f2> (somatic clone) PMID:16326394
- ksr (kinase suppressor of ras): ksr<S-638> (somatic clone) PMID:16326394
- Mhc (Myosin heavy chain): Mhc<2L2881> (somatic clone) PMID:17603108; Mhc<3> (somatic clone) PMID:17603108
- Mmp2 (Matrix metalloproteinase 2): Mmp2<W307stop> (third instar larval stage) PMID:19751719
- pnt (pointed): pnt<Δ88> (somatic clone) PMID:16326394; pnt<07825Δ78> (somatic clone) PMID:16326394; pnt<05484Δ33> (somatic clone) PMID:16326394
- Ras85D (Ras oncogene at 85D): Ras85D<x7b> (somatic clone) PMID:16326394
- RasGAP1 (Ras GTPase activating protein 1): RasGAP1<B1> (somatic clone) PMID:16326394
- Shc (SHC-adaptor protein): Shc<BG> (somatic clone) PMID:16326394
- Sos (Son of sevenless): Sos<x122> (somatic clone) PMID:16326394; Sos<34Ea-6> (somatic clone) PMID:16326394
- Stam (Signal transducing adaptor molecule): Stam<2L3297> (somatic clone) PMID:17603108; Stam<2L2896> (somatic clone) PMID:17603108
- stumps (stumps): stumps<09904b> PMID:16326394
- sty (sprouty): sty<Δ5> (somatic clone) PMID:16326394
